Structure: AS6
Species: Caenorhabditis elegans
Database: WormBase anatomy annotations
Description: Ventral cord motor neuron, innervates dorsal muscles, no ventral counterpart
Identifier: WBbt:0003910
Parent terms: is a ventral cord neuron; is a AS neuron

Genes expressed here (12):
- ace-2 (Carboxylic ester hydrolase): WBPaper00049020
- cho-1 (High-affinity choline transporter 1): WBPaper00049020 | enriched, WBPaper00061651
- coq-8 (Atypical kinase coq-8, mitochondrial): WBPaper00027036
- lin-39 (Homeobox protein lin-39): WBPaper00059042; WBPaper00060123; WBPaper00062521 | enriched, WBPaper00061651; WBPaper00066550
- lin-41 (Protein lin-41): WBPaper00061922
- mab-5 (Homeobox protein mab-5): WBPaper00060123; WBPaper00062521
- unc-17 (Vesicular acetylcholine transporter unc-17): WBPaper00049020 | enriched, WBPaper00061651
- unc-3 (Transcription factor unc-3): WBPaper00059042 | enriched, WBPaper00061651
- unc-53 (Adapter protein unc-53;Calponin-homology (CH) domain-containing protein): WBPaper00005353 | enriched, WBPaper00061651
- unc-55 (Nuclear hormone receptor unc-55): WBPaper00041941
- unc-62 (Homeobox protein unc-62): WBPaper00060123 | enriched, WBPaper00061651
- unc-8 (Degenerin unc-8): WBPaper00060815

Genes expressed here: WBPaper00060123 (20):
- ceh-88 (Homeobox domain-containing protein)
- ceh-74 (Homeobox domain-containing protein)
- ceh-89 (Homeodomain-only protein)
- zfh-2 (Zinc Finger and Homeobox;Zinc finger homeobox protein 4;Zinc finger protein)
- ceh-30 (Homeobox protein ceh-30)
- ceh-38 (Homeobox protein ceh-38;One cut domain family member)
- ceh-82 (Homeobox domain-containing protein)
- unc-4 (Homeobox protein unc-4)
- ceh-44 (Homeobox protein cut-like ceh-44)
- nsy-7 (Transcription factor nsy-7)
- ceh-13 (Homeobox protein ceh-13)
- ceh-21 (Homeobox protein ceh-21)
- ceh-20 (Homeobox protein ceh-20)
- ceh-41 (Homeobox domain-containing protein)
- zag-1 (Zinc finger E-box-binding homeobox protein zag-1)
- ceh-18 (Homeobox protein ceh-18;POU domain protein)
- ceh-100 (Homeobox domain-containing protein)
- ceh-58 (Homeobox domain-containing protein)
- ceh-48 (One cut domain family member)
- ceh-39 (Homeobox protein ceh-39)

Genes expressed here: enriched, WBPaper00061651 (70):
- acr-14 (AcetylCholine Receptor)
- acr-2 (Acetylcholine receptor subunit beta-type acr-2)
- acs-2 (Medium-chain acyl-CoA ligase ACSF2, mitochondrial)
- C08G9.1 (Activin_recp domain-containing protein)
- C26D10.6 (G protein)
- cle-1 (Collagen alpha-1(XVIII) chain;Endostatin domain-containing protein;Fibronectin type-III domain-containing protein)
- cmd-1 (Calmodulin;EF-hand domain-containing protein)
- cpna-5 (Copine family protein 5)
- eat-6 (Sodium/potassium-transporting ATPase subunit alpha)
- elt-1 (GATA-type domain-containing protein;Transcription factor elt-1)
- exc-7 (RRM domain-containing protein)
- F13E9.11 (uncharacterized protein)
- F22F1.2 (non-specific serine/threonine protein kinase)
- F28E10.1 (BZIP_Maf domain-containing protein;Flocculation protein FLO11-like;IF rod domain-containing protein;Muscle M-line assembly protein unc-89;Titin;Titin-like;Transposase)
- F38B6.6 (Protein O-mannosyl-transferase F38B6.6)
- F46C5.2 (uncharacterized protein)
- F47D12.3 (BTB/POZ domain-containing protein)
- F57A8.1 (Protein TSSC4)
- frm-1 (Moesin/ezrin/radixin homolog 1)
- gpd-2 (Glyceraldehyde-3-phosphate dehydrogenase 2)
- hecw-1 (E3 ubiquitin-protein ligase hecw-1)
- hil-2 (Histone H1.2)
- his-24 (Histone 24)
- his-62 (putative histone H2B 4)
- K07C11.7 (Calcineurin-like phosphoesterase domain-containing protein;UPF0046 protein K07C11.7)
- K09E4.4 (Alpha-N-acetylglucosaminidase)
- K09F6.10 (DNA-directed DNA polymerase)
- K09F6.13 (Nuclear receptor domain-containing protein)
- K09F6.9 (Major sperm protein)
- lep-5 (ncRNA)
- lfi-1 (Rootletin-like coiled-coil domain-containing protein)
- lin-42 (PAS domain-containing protein;Period protein homolog lin-42)
- lntl-1 (LIN-24 (Twenty-four) Like)
- lron-14 (eLRR (extracellular Leucine-Rich Repeat) ONly)
- mab-9 (T-box protein 12)
- madd-4 (Protein madd-4)
- mig-1 (Frizzled-4)
- ND6 (NADH dehydrogenase subunit 6)
- nlp-21 (Neuropeptide-Like Protein)
- nlp-9 (Neuropeptide-Like Protein)
- nlr-1 (Neurexin like receptor 1)
- npr-2 (G-protein coupled receptors family 1 profile domain-containing protein)
- nssp-78 (Accessory protein 7b;Zf-C5HC2 domain-containing protein)
- odr-2 (Homolog of Odr-2 (Two);Protein quiver;Protein sleepless)
- oig-5 (Ig-like domain-containing protein)
- rab-3 (Ras-related protein Rab-3)
- rol-6 (Cuticle collagen rol-6)
- rrn-3.1 (26S ribosomal RNA)
- sax-7 (Fibronectin type-III domain-containing protein;Neuroglian)
- sng-1 (Synaptogyrin homolog 1)
- snt-1 (C2 domain-containing protein;Synaptotagmin-1)
- spc-1 (Spectrin alpha chain)
- sup-1 (Protein SUP-1)
- T10B5.4 (N-acetyltransferase domain-containing protein;aralkylamine N-acetyltransferase)
- tba-1 (Tubulin alpha chain)
- tbb-2 (Tubulin beta-2 chain)
- tpan-1 (Antitoxin)
- twk-13 (Potassium channel domain-containing protein)
- twk-30 (Fibronectin type-III domain-containing protein)
- twk-43 (Potassium channel domain-containing protein)
- twk-7 (TWiK family of potassium channels protein 7)
- unc-44 (AO66 ankyrin;Ankyrin-2;Trans-sialidase;UNC-44;ZU5 domain-containing protein)
- unc-70 (Spectrin beta chain)
- unc-77 (Sodium leak channel NALCN)
- unc-80 (Protein unc-80)
- W05E10.5 (GATA zinc finger domain-containing protein 14-like)
- Y53F4B.45 (ncRNA)
- ZK742.6 (uncharacterized protein)
- ZK757.2 (uncharacterized protein)
- zyx-1 (Zyxin)

Genes expressed here: enriched, WBPaper00061651; WBPaper00066550 (10):
aqp-2 C13A2.12 F43C9.2 F53F8.6 gbb-2 linc-25 rplp-0 tsp-7 unc-54 zzz-1

Genes expressed here: enriched, WBPaper00066550 (58):
acc-1, acr-18, arrd-22, ben-1, C09G1.4, ccb-2, cutl-19, dbl-1, dct-1, dhs-17, egl-23, F08D12.12, F08F3.1, F08G5.19, F08G5.3, F11D5.1, F35A5.8, F42C5.9, F54E4.3, fmil-1, gei-3, glb-2, glb-7, H14E04.2, hot-6,
K03H6.5, kcnl-2, linc-7, M7.8, mdt-26, nosr-1, nssp-16, nssp-19, pab-1, pha-1, pmp-3, pxn-1, rfc-1, rpl-13, rpl-36A, rps-19, rps-23, soem-1, T19C3.3, tsp-9, twk-39, twk-40, twk-48, unc-31, unc-64,
unc-68, vha-13, W10C4.1, Y40C5A.4, Y48A6C.4, Y72A10A.1, ZC155.2, zig-8
